Epithelial to Mesenchymal Transition in Cancer: Overview
Homo sapiens, Enrichr library Elsevier Pathway Collection

Set type: genes taking part in a curated pathway
Resource: http://www.transgene.ru/disease-pathways/

Genes (90):
- ACTA2 (actin alpha 2, smooth muscle)
- AKT1 (AKT serine/threonine kinase 1)
- AKT2 (AKT serine/threonine kinase 2)
- AXL (AXL receptor tyrosine kinase)
- BMI1 (BMI1 proto-oncogene, polycomb ring finger)
- CDH1 (cadherin 1)
- CDH2 (cadherin 2)
- CLDN1 (claudin 1)
- CLDN7 (claudin 7)
- COL3A1 (collagen type III alpha 1 chain)
- CRB3 (crumbs cell polarity complex component 3)
- DDR1 (discoidin domain receptor tyrosine kinase 1)
- DDR2 (discoidin domain receptor tyrosine kinase 2)
- DLL1 (delta like canonical Notch ligand 1)
- DLL3 (delta like canonical Notch ligand 3)
- DLL4 (delta like canonical Notch ligand 4)
- DSP (desmoplakin)
- EGF (epidermal growth factor)
- EGFR (epidermal growth factor receptor)
- ERBB2 (erb-b2 receptor tyrosine kinase 2)
- FGF1 (fibroblast growth factor 1)
- FGF2 (fibroblast growth factor 2)
- FGF4 (fibroblast growth factor 4)
- FGF8 (fibroblast growth factor 8)
- FGFR1 (fibroblast growth factor receptor 1)
- FN1 (fibronectin 1)
- FOXC1 (forkhead box C1)
- FOXC2 (forkhead box C2)
- GLI1 (GLI family zinc finger 1)
- GLI2 (GLI family zinc finger 2)
- GRB2 (growth factor receptor bound protein 2)
- GSK3B (glycogen synthase kinase 3 beta)
- HBEGF (heparin binding EGF like growth factor)
- HEY1 (hes related family bHLH transcription factor with YRPW motif 1)
- HEY2 (hes related family bHLH transcription factor with YRPW motif 2)
- HIF1A (hypoxia inducible factor 1 subunit alpha)
- IGF1 (insulin like growth factor 1)
- IGF1R (insulin like growth factor 1 receptor)
- IL6 (interleukin 6)
- IL6R (interleukin 6 receptor)
- IL6ST (interleukin 6 cytokine family signal transducer)
- IRS1 (insulin receptor substrate 1)
- JAG1 (jagged canonical Notch ligand 1)
- JAG2 (jagged canonical Notch ligand 2)
- JAK1 (Janus kinase 1)
- JAK2 (Janus kinase 2)
- KRT18 (keratin 18)
- KRT19 (keratin 19)
- KRT8 (keratin 8)
- MIR200A (microRNA 200a)
- MIR548AN (microRNA 548an)
- MMP15 (matrix metallopeptidase 15)
- MMP2 (matrix metallopeptidase 2)
- MMP9 (matrix metallopeptidase 9)
- NOTCH1 (notch receptor 1)
- NOTCH2 (notch receptor 2)
- NOTCH3 (notch receptor 3)
- NOTCH4 (notch receptor 4)
- OCLN (occludin)
- PALS1 (protein associated with LIN7 1, MAGUK p55 family member)
- PATJ (PATJ crumbs cell polarity complex component)
- PDGFA (platelet derived growth factor subunit A)
- PDGFRA (platelet derived growth factor receptor alpha)
- PDGFRB (platelet derived growth factor receptor beta)
- PDPK1 (3-phosphoinositide dependent protein kinase 1)
- PIK3CA (phosphatidylinositol-4,5-bisphosphate 3-kinase catalytic subunit alpha)
- PIK3R1 (phosphoinositide-3-kinase regulatory subunit 1)
- PTEN (phosphatase and tensin homolog)
- PTK2 (protein tyrosine kinase 2)
- PTK2B (protein tyrosine kinase 2 beta)
- RBPJ (recombination signal binding protein for immunoglobulin kappa J region)
- S100A4 (S100 calcium binding protein A4)
- SERPINE1 (serpin family E member 1)
- SHC1 (SHC adaptor protein 1)
- SHH (sonic hedgehog signaling molecule)
- SIX1 (SIX homeobox 1)
- SMO (smoothened, frizzled class receptor)
- SNAI1 (snail family transcriptional repressor 1)
- SNAI2 (snail family transcriptional repressor 2)
- SRC (SRC proto-oncogene, non-receptor tyrosine kinase)
- STAT3 (signal transducer and activator of transcription 3)
- SUFU (SUFU negative regulator of hedgehog signaling)
- TJP1 (tight junction protein 1)
- TLN1 (talin 1)
- TNC (tenascin C)
- TWIST1 (twist family bHLH transcription factor 1)
- VCL (vinculin)
- VIM (vimentin)
- ZEB1 (zinc finger E-box binding homeobox 1)
- ZEB2 (zinc finger E-box binding homeobox 2)
